GO term: sodium:proton antiporter activity
Species: Dictyostelium discoideum
Database: Gene Ontology annotations
Description: Enables the transfer of a solute or solutes from one side of a membrane to the other according to the reaction: Na+(out) + H+(in) = Na+(in) + H+(out).
Identifier: GO:0015385
Synonyms: sodium/hydrogen antiporter activity; sodium:hydrogen antiporter activity; sodium:hydrogen exchange activity; sodium:hydrogen exchanger
Parent terms: is a sodium ion transmembrane transporter activity; is a metal cation:proton antiporter activity
Aspect: molecular function
Evidence codes: IBA biological aspect of ancestor; IEA electronic annotation; ISS sequence or structural similarity

Genes annotated directly (2):
- nhe1 (Na-H exchanger): enables, IEA; ISS; IBA
- DDB_G0281877 (hypothetical protein): enables, IEA; IBA
